Organism: Homo sapiens
Source: miEAA, NPInter mature

microRNAs (2):
- hsa-miR-149-3p
- hsa-miR-615-3p

microRNA set: EDF1
